Ventricular Preexcitation
Homo sapiens, Harmonizome dataset DisGeNET Gene-Disease Associations

An abnormality in which the cardiac ventricles depolarize too early as a result of an abnormality of cardiac conduction pathways such as an accessory pathway. (Human Phenotype Ontology, HP_0004309)

Link: https://www.disgenet.org/browser/0/1/0/C0559106
Set type: disease
Association: gene-disease associations curated from genetic association studies
Measurement: genetic association by data aggregation from genome-wide association and other genetic association studies

Genes (20):
MT-ND4L MT-CYB TBX2 MT-ND1 JAG1 LAMP2 CBS APRT MT-ND2 MT-ND5 MT-CO1 NDUFS2 LOC102724560 TBX3 MT-CO3 MT-ATP6 MFAP1 PRKAG2 MT-ND6 MT-ND4
